Gene set: ASJR(WBbt:0003885)
Species: Caenorhabditis elegans
Database: WormEnrichr library Anatomic Associations WormBase 2018
Set type: genes associated with an anatomical structure

Genes (76):
daf-7 EGAP5.1 mapk-15 sptf-1 osm-3 arrd-4 tub-1 kin-29 clc-6 dyf-2 peli-1 rgs-3 ins-32 C33A12.4 maph-9 dyf-11 ttx-7 add-1 ins-6 gcy-27 sra-39 npr-5 gon-1 daf-25 wrk-1
daf-28 ins-3 ssu-1 amx-1 C39D10.5 odr-4 osm-9 nlp-3 gpa-1 ift-81 nphp-1 gpc-1 ins-9 ncam-1 dyf-3 gpa-10 jbts-14 cank-26 gpa-14 tbx-2 cho-1 npr-15 Y55D5A.1 nhr-67 ins-4
arrd-17 egl-43 tax-2 tbb-4 gcy-12 K07C11.10 memo-1 ins-1 nphp-4 mks-5 selt-1.1 trx-1 unc-103 odr-8 age-1 R102.2 gpa-9 ceh-13 clhm-1 unc-17 cng-2 pnc-1 nssp-62 flp-21 cog-1
srh-10
